# GO0043084 penile erection

Organism: Mus musculus
Source: miEAA, miRWalk GO mature

microRNAs (4):
mmu-miR-181a-5p, mmu-miR-29b-3p, mmu-miR-324-3p, mmu-miR-503-5p
